Disease: developmental and epileptic encephalopathy 71
Species: Xenopus tropicalis
Database: Alliance of Genome Resources disease annotations
Description: A developmental and epileptic encephalopathy characterized by early neonatal refractory seizures, respiratory failure, structural brain abnormalities and cerebral edema, with death within weeks after birth that has material basis in homozygous or compound heterozygous mutation in GLS on chromosome 2q32.2.
Identifier: DOID:0112207
Synonyms: DEE71; early infantile epileptic encephalopathy 71; EIEE71; glutaminase deficiency with neonatal epileptic encephalopathy
Parent terms: is a early infantile epileptic encephalopathy; is a autosomal recessive disease; is a developmental and epileptic encephalopathy; is a neonatal respiratory failure
Evidence codes: IEA electronic annotation

Associated genes (2):
- gls (glutaminase): implicated via orthology, IEA based on GLS (Hsa), Gls (Dme)
- gls2 (glutaminase 2): implicated via orthology, IEA based on Gls (Dme)
